GO term: wound healing, spreading of cells
Species: Gallus gallus
Database: Gene Ontology annotations
Description: The migration of a cell along or through a wound gap that contributes to the reestablishment of a continuous surface.
Identifier: GO:0044319
Synonyms: cell migration involved in wound healing epiboly
Parent terms: is a cell migration; part of epiboly involved in wound healing
Child terms with annotated genes: wound healing, spreading of epidermal cells (5)
Aspect: biological process
Evidence codes: IEA electronic annotation; IMP mutant phenotype; ISS sequence or structural similarity

Genes annotated directly (6):
- PDCD10 (programmed cell death 10): involved in, IEA
- PTK2 (protein tyrosine kinase 2): involved in, IMP PMID:15340073; IMP PMID:23393139
- RLTPR (RGD motif, leucine rich repeats, tropomodulin domain and proline-rich containing): involved in, IEA
- RHOC (ras homolog family member C): involved in, ISS
- SDC4 (syndecan 4): involved in, ISS
- TOR1A (torsin family 1 member A): involved in, IEA

Further genes annotated to more specific terms (5):
A0A8V0ZI40, ADAM17, ARHGAP24, COL5A1, HBEGF
